Set: BIOCARTA_P35ALZHEIMERS_PATHWAY
Species: Homo sapiens
Database: MSigDB 2026.2.Hs, BioCarta pathways
Description: Deregulation of CDK5 in Alzheimers Disease. Cyclin-dependent kinase 5 (cdk5), a multi-functional kinase, and its neuron-specific activator p35 are required for neurite outgrowth and cortical lamination. Proteolytic cleavage of p35 produces p25, which accumulates in the brains of patients with Alzheimer's disease. Conversion of p35 to p25 causes prolonged activation and mislocalization of cdk5 and the hyperphosphorylates tau, leading to the formation of paired helical filaments and promotes apoptosis. In cultured primary cortical neurons, excitotoxins, hypoxic stress and calcium influx induce the production of p25. In fresh brain lysates, addition of calcium can stimulate cleavage of p35 to p25. Specific inhibitors of calpain1, effectively inhibit the calcium-induced cleavage of p35. In vitro, calpain1 directly cleaves p35 to release a fragment with relative molecular mass 25,000. Application of the amyloid beta-peptide A beta induces the conversion of p35 to p25 in primary cortical neurons. Inhibition of cdk5 or calpain activity reduces cell death in A beta-treated cortical neurons. These observations indicate that cleavage of p35 to p25 by calpain may be involved in the pathogenesis of Alzheimer's disease. GSK3B also phosphoryklates tau but does not induce hyperphosphorylation in response to calpain activating stimuli. Additionally down-regulation or inhibition of PP2A increases the hyper-phosphorylation of tau.

Members (8):
CDK5R1, GSK3B, APP, CDK5, CAPNS1, CAPN1, CAPNS2, PPP2CA
